Phase 3 - rapid repolarisation
Homo sapiens, Harmonizome dataset Reactome Pathways 2024

Link: https://reactome.org/PathwayBrowser/#/R-HSA-5576890
Set type: pathway
Association: protein-pathway associations from curated pathways
Measurement: association by literature curation

Genes (9):
- KCNE4 (potassium voltage-gated channel subfamily E regulatory subunit 4)
- KCNH2 (potassium voltage-gated channel subfamily H member 2)
- KCNE1 (potassium voltage-gated channel subfamily E regulatory subunit 1)
- KCNE3 (potassium voltage-gated channel subfamily E regulatory subunit 3)
- KCNE2 (potassium voltage-gated channel subfamily E regulatory subunit 2)
- KCNE5 (potassium voltage-gated channel subfamily E regulatory subunit 5)
- KCNA5 (potassium voltage-gated channel subfamily A member 5)
- AKAP9 (A-kinase anchoring protein 9)
- KCNQ1 (potassium voltage-gated channel subfamily Q member 1)
